Organism: Danio rerio
Source: FishEnrichr library GO Biological Process 2018
Set type: genes annotated to a Gene Ontology biological process

Genes (14):
ppp2r5eb pdgfab ppp2r5d pdgfc pdgfba ppp2r5ea pdgfbb ppp2r5b impact ppp2r5a pdgfaa ppp2r5cb pdgfd ppp2r5ca

Gene list: regulation of protein autophosphorylation (GO:0031952)
